# PD137558

Organism: Homo sapiens
Source: Probes & Drugs

Targets (4):
- BLAIMP-1: covalent
- BLAZ: covalent
- BLA CMY-2: covalent
- AMPC: covalent
